Organism: Mus musculus
Source: miEAA, miRWalk GO mature

microRNAs (5):
mmu-miR-15a-5p, mmu-miR-425-5p, mmu-let-7b-5p, mmu-miR-30e-5p, mmu-miR-340-5p

microRNA set: GO0035307 positive regulation of protein dephosphorylation
